Organism: Homo sapiens
Source: DisGeNET, all sources
Class: Finding

Score 0.1 to 0.3 (37):
ADAR ABCD1 ARSA SARDH GM2A GRN MAPT MECP2 NPC1 PPT1 PSAP PSEN1 ALDH18A1 SPG7 VCP PLA2G6 SQSTM1 SLC30A9 RNASEH2A NPC2 ERLIN2 TREX1 SAMHD1 CHMP2B BSCL2
TREM2 TMEM106B NAXD AARS2 ALS2 IFIH1 IRF2BPL RNASEH2B RNASEH2C HGSNAT KCTD7 C9orf72

Disease: Loss of speech
UMLS: C0542223
